Compounds and their targets, DGIdb
Organism: Homo sapiens

PMID26560530-Compound-13: F13A1 (TTD); TGM2 (TTD)
FACTOR XIII, HUMAN: F13A1 (positive modulator; ChEMBL)
NN1841: F13B (TTD)
NN8717: F13B (TTD)
CYANIDIN: F2 (DTC)
APRAMIDE A: F2 (DTC)
TCMDC-125385: F2 (DTC)
CYANIN: F2 (DTC)
antithrombotic agents: F2 (PharmGKB); F5 (PharmGKB); G6PD (PharmGKB)
Human prothrombin complex concentrate: F2 (TTD)
Ximelegatran: F2 (TTD)
TF0023: F2 (TTD)
PEGMUSIRUDIN: F2 (TTD)
RWJ-671818: F2 (TTD)
ODIPARCIL: F2 (TTD)
EFEGATRAN SULFATE HYDRATE: F2 (TTD)
LB-30870: F2 (TTD)
Recombinant RGD-hirudin: F2 (TTD)
DPOC-4088: F2 (TTD)
HIRUDIN: F2 (TTD)
ATryn antithrombin: F2 (TTD)
NU-172: F2 (TTD)
Solulin: F2 (TTD)
AZD-8165: F2 (TTD)
EP-42675: F2 (TTD); F10 (TTD)
SSR-128428: F2 (TTD); F10 (TTD)
MPC-0920: F2 (TdgClinicalTrial)
NU172: F2 (TdgClinicalTrial)
RECOMBINANT THROMBOMODULIN: F2 (TdgClinicalTrial)
FLOVAGATRAN: F2 (TdgClinicalTrial)
ICHORCUMAB: F2 (inhibitor; ChEMBL)
DABIGATRAN ETEXILATE MESYLATE: F2 (inhibitor; ChEMBL)
BIVALIRUDIN: F2 (inhibitor; ChEMBL, GuideToPharmacology, TEND, TTD, TdgClinicalTrial)
DESIRUDIN: F2 (inhibitor; ChEMBL, GuideToPharmacology, TEND, TTD, TdgClinicalTrial); PLG (NCI); F2R (NCI)
XIMELAGATRAN: F2 (inhibitor; ChEMBL, GuideToPharmacology, TEND, TdgClinicalTrial)
ARGATROBAN: F2 (inhibitor; ChEMBL, GuideToPharmacology, TTD, TdgClinicalTrial); F2R (NCI)
ATECEGATRAN METOXIL: F2 (inhibitor; ChEMBL, TdgClinicalTrial)
AZ12971554: F2 (inhibitor; GuideToPharmacology)
AR-H067637: F2 (inhibitor; GuideToPharmacology)
DUP-714: F2 (inhibitor; GuideToPharmacology); PLAT (inhibitor; GuideToPharmacology)
